# polysaccharide biosynthetic process

Organism: Arabidopsis thaliana
Source: Gene Ontology annotations
Aspect: biological process
Evidence codes: IDA direct assay; IMP mutant phenotype

The chemical reactions and pathways resulting in the formation of a polysaccharide, a polymer of many (typically more than 10) monosaccharide residues linked glycosidically.

Genes annotated directly (4):
- XT1 (xylosyltransferase 1): acts upstream of or within, IDA PMID:16982611
- XT2 (UDP-xylosyltransferase 2): acts upstream of or within, IDA PMID:16982611
- AT3G57220 (Glycosyl transferase family 4 protein): acts upstream of or within, IDA PMID:10517826
- RHS8 (root hair specific 8): acts upstream of or within, IMP PMID:23175743

Further genes annotated to more specific terms (237):
TBL32, UXS5, GSL1, SBE2.1, AT2G41451, COBL5, AT2G15440, GALS1, AT4G24530, PGM, GAUT12, GAUT4, AtkdsA1, GAUT3, AT2G31390, PGSIP3, GAUT11, APL2, RSW10, SS2, ACLA-1, SBE2.2, GATL6, AT4G28370, AT1G68470,
COBL6, GAUT7, IRX9-L, TBL3, UGE1, GAUT1, XGD1, ADG1, CESA10, AT4G26940, TBL34, IRX15, SS4, AT2G03280, AT4G30260, AT3G26370, AT3G03210, IRX9, ATCSLB05, LDA, FUT9, GAUT9, GSL09, FUT13, TBL35,
CSLB03, CSLE1, ESK1, QUA3, IRX3, GH9A1, FUT4, AT5G39790, AT3G59480, CSLG3, UGE3, AT3G15480, CSLD1, FT1, CSLG1, GSL11, SS3, PGSIP4, FUT10, GSL04, GXM2, CGR3, GATL4, FRA8, GUT1,
FUT3, TSD2, PGSIP2, SS1, TBL15, CESA6, RAB6A, AT4G10260, QQS, AT4G20460, FUT2, COBL8, CEV1, GAUT2, AT1G06020, MUR4, MGP4, SHV2, CSLB02, COBL7, AT1G44120, GXM3, APL1, AT3G58560, GSL05,
GAUT10, AT1G14020, AT2G18840, CSLD6, IRX15-L, AT2G32580, AT5G65685, LGT8, AT5G15740, AT5G49180, GATL5, GATL7, AT5G65470, IRX1, ISA1, APL3, RGXT2, RSW3, RWP1, AT2G41770, AT1G27070, GATL3, COBL2, GSL03, AT3G62820,
XXT5, TBL1, ARAD1, AT5G03420, AT3G57420, TBL16, KOB1, CESA9, GALT1, AT1G06030, GT18, AT1G62330, CESA4, AT5G04885, CalS7, AT1G76880, FUT8, RWA2, GAUT15, AT4G32460, AT1G50390, F8H, SYP61, AT2G47670, CSLB06,
IRX14, MEE25, AT1G28240, GAUT13, PGSIP1, CSLD3, AT1G66430, EMB2729, TBL31, MUR3, QUA1, ATKDSA2, AT1G71690, TBL33, FUT5, AT2G32430, GSL10, AT2G22900, AT4G24910, AT3G57200, RHD1, CALS5, CESA2, AT4G37690, AT4G32190,
CYT1, AT1G11990, CSLB04, LGT9, FUT6, AT3G02250, CALS1, RWA1, TBL14, GUT2, APL4, AT5G06700, IRX14-L, PARVUS, RGXT1, GSL12, PGSIP5, AT5G51830, SBPASE, MFP1, AT3G49720, GATL2, DUR, COBL1, PNT1,
RGXT3, POM1, UXS3, MSR2, RWA3, GBSS1, CESA5, IRX6, AT1G29200, GATL10, GXMT1, APS2, MSR1, FUT7, AT5G20950, COB, CSLD2, CSI1, CESA1, AT1G67330, GSL8, GAUT14, CSLB01, CSLD5, XXT3,
GAUT6, ARAD2, AT1G77460, RWA4, AT1G05170, CSLG2, LUH, DBE1, LGT5, XXT4, CSLD4, AT1G27930

Identifier: GO:0000271
Synonyms: glycan biosynthesis; glycan biosynthetic process; polysaccharide anabolism; polysaccharide biosynthesis; polysaccharide formation; polysaccharide synthesis
Parent terms: is a polysaccharide metabolic process; is a macromolecule biosynthetic process; is a carbohydrate biosynthetic process
Child terms with annotated genes: glucan biosynthetic process (126); Lewis a epitope biosynthetic process (2); arabinan biosynthetic process (1); capsule polysaccharide biosynthetic process (6); pectin biosynthetic process (60); galactomannan biosynthetic process (2); cell wall polysaccharide biosynthetic process (85)
